Set: raphe nucleus
Species: Danio rerio
Database: FishEnrichr library Phenotype GeneRIF Predicted zscore
Set type: genes predicted for the term from their co-expression with genes already linked to it

Genes (71):
- adarb1a (adenosine deaminase RNA specific B1a)
- adcyap1b (adenylate cyclase activating polypeptide 1b)
- agrn (agrin)
- aicda (activation induced cytidine deaminase)
- asic2 (acid sensing ion channel subunit 2)
- bsx (brain specific homeobox)
- camk1gb (calcium/calmodulin dependent protein kinase IGb)
- celf2 (cugbp, Elav-like family member 2)
- chrna6 (cholinergic receptor, nicotinic, alpha 6)
- clstn1 (calsyntenin 1)
- crmp1 (collapsin response mediator protein 1)
- ctnnb1 (catenin beta 1)
- cyp19a1a (cytochrome P450 family 19 subfamily A member 1a)
- esama (endothelial cell adhesion molecule a)
- fgf23 (fibroblast growth factor 23)
- fgf5 (fibroblast growth factor 5)
- frem2b (FRAS1 related extracellular matrix 2b)
- gcgrb (glucagon receptor b)
- gnb5b (G protein subunit beta 5b)
- hsp70.3 (heat shock cognate 70-kd protein, tandem duplicate 3)
- hsp90aa1.2 (heat shock protein 90 alpha family class A member 1, tandem duplicate 2)
- id4 (inhibitor of DNA binding 4)
- ifng1r (interferon gamma related)
- inaa (internexin neuronal intermediate filament protein, alpha a)
- irx1b (iroquois homeobox 1b)
- kcnh1a (potassium voltage-gated channel subfamily H member 1a)
- kcnip3b (potassium voltage-gated channel interacting protein 3b)
- kif1b (kinesin family member 1B)
- kif5aa (kinesin family member 5A, a)
- kitb (KIT proto-oncogene, receptor tyrosine kinase b)
- ldb2a (LIM domain binding 2a)
- lef1 (lymphoid enhancer binding factor 1)
- lhx2b (LIM homeobox 2b)
- lhx4 (LIM homeobox 4)
- msi2b (musashi RNA-binding protein 2b)
- mul2 (mitochondrial E3 ubiquitin protein ligase 2)
- ndr2 (nodal-related 2)
- npas4a (neuronal PAS domain protein 4a)
- nptx2a (neuronal pentraxin 2a)
- nr2e3 (nuclear receptor subfamily 2, group E, member 3)
- nr4a3 (nuclear receptor subfamily 4, group A, member 3)
- nr5a1a (nuclear receptor subfamily 5, group A, member 1a)
- nsfa (N-ethylmaleimide-sensitive factor a)
- ntrk3a (neurotrophic tyrosine kinase, receptor, type 3a)
- olfm1b (olfactomedin 1b)
- opn4xb (opsin 4xb)
- pax7b (paired box 7b)
- pcdh15a (protocadherin-related 15a)
- pcdh17 (protocadherin 17)
- per2 (period circadian clock 2)
- prox1a (prospero homeobox 1a)
- pth4 (parathyroid hormone 4)
- rtn4r (reticulon 4 receptor)
- rxfp1 (relaxin family peptide receptor 1)
- sema6a (sema domain, transmembrane domain (TM), and cytoplasmic domain, (semaphorin) 6A)
- sim1a (SIM bHLH transcription factor 1a)
- slit1a (slit homolog 1a (Drosophila))
- slit2 (slit homolog 2 (Drosophila))
- smad9 (SMAD family member 9)
- sox17 (SRY-box transcription factor 17)
- spon1b (spondin 1b)
- spred2b (sprouty related EVH1 domain containing 2b)
- stmn4 (stathmin-like 4)
- synj1 (synaptojanin 1)
- tafazzin (tafazzin, phospholipid-lysophospholipid transacylase)
- tcf7l2 (transcription factor 7 like 2)
- tgfbi (transforming growth factor, beta-induced)
- tnni1a (troponin I type 1a (skeletal, slow))
- unc119a1 (unc-119 lipid binding chaperone a1)
- zic2a (zic family member 2 (odd-paired homolog, Drosophila), a)
- zic3 (zic family member 3 heterotaxy 1 (odd-paired homolog, Drosophila))
